USF1 (upstream transcription factor 1) (part 1 of 7)
Homo sapiens, GTRD 20.06

Method: at least one ChIP-seq meta-cluster of the factor in the promoter, -1000 to +100 bp from the transcription start site

Bound genes (19623):
5S_rRNA, A1BG, A1BG-AS1, A2M, A2M-AS1, AAAS, AACS, AACSP1, AADACP1, AADAT, AAGAB, AAK1, AAMDC, AAMP, AANAT, AAR2, AARS1, AARS2, AARSD1, AASDH, AASDHPPT, AASS, AATBC, AATF, ABAT,
ABCA1, ABCA11P, ABCA12, ABCA15P, ABCA17P, ABCA2, ABCA3, ABCA5, ABCA7, ABCA9, ABCB1, ABCB10, ABCB4, ABCB6, ABCB7, ABCB8, ABCB9, ABCC1, ABCC10, ABCC11, ABCC12, ABCC13, ABCC2, ABCC3, ABCC4,
ABCC5, ABCC5-AS1, ABCC8, ABCC9, ABCD1, ABCD3, ABCD4, ABCE1, ABCF1, ABCF2, ABCF3, ABCG1, ABCG2, ABCG4, ABCG5, ABCG8, ABHD1, ABHD10, ABHD11, ABHD12, ABHD13, ABHD14A, ABHD14A-ACY1, ABHD14B, ABHD15,
ABHD16A, ABHD17A, ABHD17B, ABHD18, ABHD2, ABHD3, ABHD4, ABHD5, ABHD6, ABHD8, ABI1, ABI2, ABI3, ABITRAM, ABL1, ABL2, ABLIM1, ABLIM2, ABLIM3, ABO, ABR, ABRACL, ABRAXAS1, ABRAXAS2, ABT1,
ABTB2, AC000035.1, AC000067.1, AC001226.1, AC002094.4, AC002310.2, AC002310.4, AC002384.1, AC002456.1, AC002470.1, AC002551.1, AC003101.2, AC003102.1, AC003685.1, AC003982.1, AC003986.2, AC003986.3, AC003991.1, AC004156.1, AC004233.1, AC004233.2, AC004263.1, AC004522.3, AC004584.1, AC004597.1,
AC004771.2, AC004771.3, AC004771.4, AC004803.1, AC004817.2, AC004817.3, AC004825.2, AC004830.2, AC004832.4, AC004839.2, AC004869.2, AC004895.1, AC004908.2, AC004918.4, AC005013.1, AC005154.3, AC005225.2, AC005229.4, AC005280.1, AC005288.1, AC005291.2, AC005304.1, AC005323.1, AC005324.5, AC005329.3,
AC005332.1, AC005332.4, AC005342.1, AC005342.2, AC005379.1, AC005381.1, AC005394.1, AC005486.1, AC005519.1, AC005523.1, AC005537.1, AC005540.1, AC005606.2, AC005614.1, AC005696.1, AC005696.2, AC005703.2, AC005746.1, AC005757.1, AC005759.1, AC005785.1, AC005786.2, AC005789.1, AC005828.3, AC005828.4,
AC005837.4, AC005912.2, AC005920.1, AC005920.3, AC005972.1, AC005972.3, AC006026.3, AC006058.3, AC006115.1, AC006116.5, AC006116.9, AC006159.1, AC006213.2, AC006238.1, AC006299.1, AC006372.2, AC006449.2, AC006449.6, AC006450.2, AC006460.1, AC006482.1, AC006483.2, AC006487.2, AC006504.7, AC006974.2,
AC007029.1, AC007036.1, AC007220.1, AC007250.1, AC007333.1, AC007336.2, AC007375.3, AC007405.3, AC007448.3, AC007491.1, AC007563.2, AC007603.1, AC007637.1, AC007656.2, AC007663.3, AC007834.1, AC007861.2, AC007881.3, AC007950.1, AC007950.2, AC007991.3, AC007993.2, AC008060.4, AC008063.2, AC008073.1,
AC008115.1, AC008121.2, AC008154.1, AC008280.3, AC008403.3, AC008438.2, AC008440.3, AC008443.4, AC008543.5, AC008572.1, AC008608.2, AC008622.2, AC008627.1, AC008655.2, AC008667.4, AC008676.1, AC008686.1, AC008734.2, AC008735.1, AC008735.2, AC008736.2, AC008738.1, AC008738.2, AC008743.1, AC008750.5,
AC008763.1, AC008764.6, AC008764.7, AC008799.2, AC008875.1, AC008895.1, AC008897.2, AC008991.1, AC009061.1, AC009088.3, AC009093.2, AC009093.4, AC009093.6, AC009097.2, AC009097.4, AC009118.2, AC009119.2, AC009120.5, AC009126.1, AC009133.2, AC009133.4, AC009152.1, AC009163.4, AC009163.7, AC009303.3,
AC009309.1, AC009318.4, AC009403.2, AC009487.1, AC009487.3, AC009498.1, AC009560.1, AC009570.1, AC009656.1, AC009716.1, AC009720.1, AC009743.1, AC009803.2, AC009812.1, AC009950.1, AC009961.1, AC009970.1, AC010198.1, AC010201.1, AC010205.1, AC010261.1, AC010271.2, AC010280.1, AC010319.3, AC010319.5,
AC010325.2, AC010327.5, AC010333.3, AC010335.1, AC010336.1, AC010336.2, AC010422.2, AC010487.3, AC010504.1, AC010547.2, AC010551.1, AC010654.1, AC010735.2, AC010761.2, AC010761.5, AC010761.6, AC010768.4, AC010907.1, AC010913.1, AC010973.2, AC010976.1, AC010997.2, AC010997.3, AC010997.5, AC011005.4,
AC011374.1, AC011445.1, AC011445.2, AC011450.1, AC011455.1, AC011466.1, AC011468.5, AC011477.3, AC011498.1, AC011731.1, AC011747.2, AC011815.1, AC011815.2, AC012150.1, AC012306.2, AC012307.1, AC012313.7, AC012313.9, AC012358.3, AC012366.1, AC012368.1, AC012451.1, AC012456.2, AC012467.1, AC012485.1,
AC012506.2, AC012508.1, AC012508.2, AC012511.1, AC012555.2, AC012574.1, AC012615.1, AC012615.5, AC012676.3, AC013356.2, AC013394.1, AC013553.3, AC013565.3, AC013726.1, AC015631.1, AC015712.1, AC015726.2, AC015795.1, AC015802.1, AC015802.4, AC015813.1, AC015813.4, AC015819.2, AC015849.2, AC015878.2,
AC015911.2, AC015912.1, AC015912.3, AC015936.2, AC015967.1, AC016027.1, AC016257.1, AC016405.2, AC016526.4, AC016588.1, AC016700.3, AC016735.1, AC016737.2, AC016738.1, AC016773.1, AC016831.1, AC016876.3, AC017083.1, AC017100.1, AC017104.3, AC017116.1, AC018358.1, AC018495.1, AC018521.2, AC018521.3,
AC018635.2, AC018653.1, AC018653.3, AC018761.2, AC018761.4, AC018926.2, AC019131.1, AC019197.1, AC019254.1, AC019349.1, AC020558.1, AC020612.3, AC020659.2, AC020765.2, AC020900.1, AC020910.5, AC020922.4, AC020931.1, AC020934.2, AC020978.4, AC020980.1, AC021016.3, AC021188.1, AC021422.1, AC021491.1,
AC021549.1, AC021683.1, AC021739.5, AC021818.1, AC022007.1, AC022098.2, AC022098.4, AC022113.1, AC022146.2, AC022154.1, AC022167.2, AC022182.1, AC022201.2, AC022364.1, AC022509.3, AC022509.4, AC022613.2, AC022706.1, AC022784.3, AC022916.1, AC023300.1, AC023389.1, AC023509.3, AC023790.2, AC023813.1,
AC023813.3, AC023983.2, AC024267.6, AC024560.1, AC024575.1, AC024610.2, AC025048.1, AC025262.1, AC025287.2, AC025370.1, AC025442.1, AC025539.1, AC025580.3, AC025766.1, AC025887.1, AC026124.2, AC026191.1, AC026202.2, AC026202.3, AC026316.2, AC026336.3, AC026401.2, AC026458.2, AC026471.1, AC026471.5,
AC026495.1, AC026691.1, AC026770.1, AC026785.3, AC026803.2, AC026954.3, AC026992.1, AC027031.2, AC027243.1, AC027243.2, AC027307.1, AC027307.3, AC027449.1, AC027601.3, AC027644.3, AC027682.3, AC027796.1, AC027801.3, AC034102.3, AC034102.6, AC034206.1, AC034223.1, AC034223.2, AC036222.1, AC039056.1,
AC040914.1, AC040934.1, AC040977.1, AC044798.2, AC044849.1, AC048341.2, AC051619.6, AC051619.7, AC051619.8, AC051649.1, AC053503.5, AC055716.3, AC058791.1, AC061709.2, AC061975.4, AC063976.1, AC064801.1, AC064807.3, AC064836.3, AC067750.1, AC067930.1, AC068189.1, AC068205.1, AC068205.2, AC068234.3,
AC068286.1, AC068389.2, AC068418.1, AC068473.5, AC068491.3, AC068580.1, AC068724.1, AC068831.6, AC068898.1, AC068987.2, AC069148.1, AC069185.1, AC069209.1, AC069213.1, AC069307.1, AC072062.1, AC073046.1, AC073050.1, AC073263.2, AC073283.2, AC073314.1, AC073333.1, AC073389.1, AC073486.1, AC073508.3,
AC073655.2, AC073842.1, AC073842.2, AC073896.4, AC073957.1, AC073957.2, AC074032.1, AC074044.1, AC074050.2, AC074286.1, AC074327.1, AC078802.1, AC078846.1, AC078850.2, AC078852.2, AC078880.4, AC078883.2, AC078889.1, AC078905.1, AC078929.1, AC078960.1, AC079305.1, AC079305.3, AC079313.2, AC079384.1,
AC079447.1, AC079610.1, AC079834.2, AC079949.1, AC079949.2, AC080013.5, AC080038.2, AC082651.4, AC083799.1, AC083836.1, AC083843.2, AC083862.2, AC083880.1, AC083900.1, AC084018.1, AC084018.2, AC084030.1, AC084082.1, AC084125.1, AC084211.1, AC084262.1, AC084398.2, AC084809.1, AC087190.2, AC087235.2,
AC087239.1, AC087276.2, AC087280.2, AC087289.2, AC087289.5, AC087292.1, AC087388.1, AC087392.5, AC087439.1, AC087518.1, AC087521.1, AC087521.3, AC087565.2, AC087612.1, AC087623.2, AC087749.2, AC087752.3, AC090044.1, AC090115.1, AC090164.2, AC090360.1, AC090409.1, AC090527.3, AC090587.2, AC090607.5,
AC090617.1, AC090617.2, AC090630.1, AC090826.2, AC090844.2, AC090912.1, AC090948.2, AC091045.1, AC091062.1, AC091180.4, AC091182.2, AC091212.1, AC091271.1, AC091544.4, AC091564.2, AC091564.5, AC091917.2, AC091965.1, AC092112.1, AC092117.1, AC092119.2, AC092119.3, AC092130.1, AC092155.1, AC092171.4,
AC092279.1, AC092295.1, AC092431.1, AC092468.1, AC092535.4, AC092574.2, AC092634.4, AC092652.2, AC092720.1, AC092803.1, AC092807.3, AC092944.1, AC093152.1, AC093249.2, AC093424.1, AC093503.1, AC093512.1, AC093620.1, AC093702.1, AC093732.1, AC093904.1, AC093904.4, AC093916.1, AC096536.2, AC096649.1,
AC096920.1, AC097381.3, AC097639.1, AC097641.2, AC097724.1, AC098828.2, AC098850.2, AC098934.4, AC099343.2, AC099508.1, AC099524.1, AC099541.1, AC099550.1, AC099811.5, AC100778.1, AC100778.3, AC100791.1, AC100791.2, AC100793.2, AC100810.3, AC100835.1, AC100871.2, AC103563.2, AC103591.3, AC103724.3,
AC103876.1, AC103925.1, AC103952.1, AC104123.1, AC104151.1, AC104187.1, AC104389.5, AC104411.1, AC104435.2, AC104472.1, AC104506.1, AC104534.1, AC104564.2, AC104564.4, AC104662.2, AC104695.4, AC104794.2, AC104985.2, AC105020.6, AC105094.1, AC105094.2, AC105105.3, AC105137.2, AC105219.2, AC105345.1,
AC105935.1, AC106028.2, AC106028.5, AC106037.3, AC106739.1, AC106795.3, AC106820.4, AC106870.1, AC106874.1, AC106875.2, AC107905.1, AC108025.1, AC108134.2, AC108136.1, AC108142.1, AC108448.1, AC108488.1, AC108868.2, AC109460.4, AC109597.2, AC110058.1, AC110285.5, AC110285.6, AC110769.1, AC110769.2,
AC111152.2, AC111182.1, AC112219.2, AC112220.2, AC112236.2, AC112907.1, AC112907.3, AC113346.1, AC113391.2, AC113615.1, AC114271.1, AC114341.1, AC114488.3, AC114489.1, AC114730.1, AC114803.1, AC114812.2, AC114956.1, AC114956.3, AC115618.1, AC116021.1, AC116025.2, AC116036.2, AC116351.2, AC117394.2,
AC117498.1, AC117945.1, AC118553.1, AC118754.2, AC119427.1, AC120024.1, AC120498.2, AC120498.6, AC120498.9, AC121338.1, AC121338.2, AC122688.2, AC123595.2, AC123912.2, AC124066.1, AC124067.1, AC124276.1, AC124283.1, AC124861.1, AC125494.1, AC125494.2, AC125603.1, AC126696.1, AC126763.1, AC126773.6,
AC127002.2, AC127496.2, AC127496.4, AC127522.1, AC128687.2, AC128707.1, AC128709.1, AC129492.2, AC129510.1, AC130343.2, AC130710.1, AC131212.1, AC131235.3, AC131254.2, AC132872.1, AC132872.2, AC133540.1, AC133550.3, AC133552.5, AC133919.2, AC134043.2, AC134312.6, AC134349.1, AC134682.1, AC134772.1,
AC135048.3, AC135050.3, AC135050.5, AC135178.4, AC135782.2, AC135782.3, AC136475.5, AC136475.7, AC137579.2, AC137590.2, AC137630.3, AC138207.4, AC138360.1, AC138393.3, AC138466.1, AC138466.3, AC138512.1, AC138811.1, AC139493.2, AC139530.1, AC139530.3, AC140118.1, AC142472.1, AC144450.1, AC144836.1,
AC145124.1, AC145207.7, AC145285.3, AC145285.6, AC145423.3, AC147067.1, AC148476.1, AC148477.4, AC211433.2, AC211476.2, AC217774.2, AC233280.1, AC233992.1, AC233992.3, AC239800.2, AC242426.2, AC242426.3, AC242988.1, AC243547.2, AC243571.2, AC243585.2, AC243829.1, AC244034.2, AC244453.2, AC245014.1,
AC245014.3, AC245041.2, AC245052.1, AC245140.2, AC245884.10, AC245884.8, AC246785.3, AC246787.2, AC254629.1, AC254633.1, ACAA1, ACAA2, ACACA, ACACB, ACAD10, ACAD11, ACAD8, ACAD9, ACADL, ACADM, ACADS, ACADSB, ACADVL, ACAP1, ACAP2,
ACAP3, ACAT1, ACAT2, ACBD3, ACBD4, ACBD5, ACBD7, ACCS, ACCSL, ACD, ACE, ACE2, ACE2-DT, ACER1, ACER2, ACER3, ACHE, ACIN1, ACKR1, ACKR2, ACKR5, ACLY, ACO1, ACO2, ACOT11,
ACOT13, ACOT2, ACOT6, ACOT7, ACOT8, ACOX1, ACOX3, ACOXL, ACP1, ACP2, ACP3, ACP5, ACP6, ACRBP, ACSF2, ACSF3, ACSL1, ACSL3, ACSL4, ACSL6, ACSM1, ACSM5, ACSS1, ACSS2, ACSS3,
ACTA2, ACTB, ACTG1, ACTG1P25, ACTL6A, ACTL6B, ACTL8, ACTMAP, ACTN1, ACTN1-DT, ACTN2, ACTN3, ACTN4, ACTR10, ACTR1A, ACTR1B, ACTR2, ACTR3, ACTR3B, ACTR3C, ACTR5, ACTR6, ACTR8, ACTRT3, ACVR1B,
ACVR1C, ACVR2A, ACVR2B, ACVR2B-AS1, ACY1, ACY3, ACYP1, ACYP2, AD000671.3, ADAD2, ADAD2-AS1, ADAM10, ADAM11, ADAM15, ADAM17, ADAM19, ADAM22, ADAM28, ADAM30, ADAM32, ADAM8, ADAM9, ADAMTS1, ADAMTS10, ADAMTS14,
ADAMTS17, ADAMTS18, ADAMTS19, ADAMTS3, ADAMTS6, ADAMTS7P4, ADAMTS9-AS2, ADAMTSL2, ADAMTSL4, ADAMTSL5, ADAP1, ADAP2, ADAR, ADARB1, ADARB2, ADARB2-AS1, ADAT1, ADAT2, ADAT3, ADCK1, ADCK2, ADCK5, ADCY1, ADCY10, ADCY3,
ADCY4, ADCY5, ADCY6, ADCY6-DT, ADCY7, ADCY8, ADD1, ADD2, ADD3-AS1, ADGRA2, ADGRA3, ADGRB2, ADGRB3, ADGRD1, ADGRE1, ADGRE2, ADGRE3, ADGRE5, ADGRF3, ADGRG1, ADGRG6, ADGRG7, ADGRL1, ADGRL1-AS1, ADGRV1,
ADH1B, ADH1C, ADH5, ADHFE1, ADI1, ADIPOR1, ADIPOR2, ADISSP, ADK, ADM, ADM2, ADNP, ADNP2, ADO, ADORA1, ADORA2A, ADORA2A-AS1, ADORA2B, ADPGK, ADPRHL1, ADPRM, ADPRS, ADRA1B, ADRA1D, ADRA2A,
ADRA2B, ADRM1, ADSL, ADSS1, ADSS2, ADTRP, AEBP2, AEN, AF064858.3, AF106564.1, AF111167.1, AF111169.2, AF111169.3, AF129075.2, AF129408.1, AF131215.6, AF213884.3, AF241728.1, AFAP1, AFDN, AFF1, AFF2, AFF4, AFF4-DT, AFG1L,
AFG2A, AFG2B, AFG3L1P, AFG3L2, AFMID, AFTPH, AGA, AGAP1, AGAP2, AGAP2-AS1, AGAP3, AGAP4, AGAP5, AGAP6, AGBL1, AGBL2, AGBL3, AGBL5, AGBL5-AS1, AGFG1, AGFG2, AGGF1, AGK, AGK-DT, AGL,
AGO1, AGO2, AGO3, AGO4, AGPAT1, AGPAT2, AGPAT3, AGPAT4, AGPAT5, AGPS, AGPS-DT, AGRN, AGTPBP1, AGTRAP, AGXT, AHCTF1, AHCY, AHCYL1, AHCYL2, AHDC1, AHI1, AHI1-DT, AHNAK2, AHR, AHRR,
AHSA1, AHSA2P, AIDA, AIF1, AIF1L, AIFM1, AIFM1P1, AIFM2, AIG1, AIM2, AIMP1, AIMP2, AIP, AIPL1, AIRIM, AJ003147.1, AJ003147.2, AJ009632.2, AJAP1, AJM1, AJUBA, AK1, AK2, AK3, AK4,
AK5, AK6, AK7, AK9, AKAP1, AKAP1-DT, AKAP10, AKAP11, AKAP12, AKAP13, AKAP17A, AKAP19, AKAP2, AKAP3, AKAP4, AKAP6, AKAP7, AKAP8, AKAP8L, AKAP9, AKIRIN1, AKIRIN2, AKNA, AKNAD1, AKR1A1,
AKR1B1, AKR1B10, AKR1D1, AKR1E2, AKR7A2, AKT1, AKT1S1, AKT2, AKT3, AKTIP, AL008635.1, AL008718.2, AL008721.2, AL008726.1, AL009181.1, AL020996.1, AL020997.2, AL021393.1, AL021578.1, AL021878.2, AL022157.1, AL022313.2, AL022328.1, AL023284.4, AL023803.3,
AL023806.1, AL023881.1, AL031008.1, AL031056.1, AL031123.2, AL031186.1, AL031274.1, AL031432.1, AL031432.3, AL031600.3, AL031665.2, AL031705.1, AL031768.1, AL031772.1, AL031848.2, AL031985.3, AL033379.1, AL033381.2, AL033528.2, AL034374.1, AL034428.1, AL034548.1, AL035250.2, AL035420.3, AL035427.1,
AL035701.1, AL049541.1, AL049569.1, AL049597.2, AL049651.2, AL049747.1, AL049748.1, AL049775.3, AL049780.2, AL049796.1, AL049874.3, AL050403.2, AL080276.2, AL096869.3, AL109614.1, AL109811.4, AL109945.1, AL109976.1, AL117332.1, AL117379.1, AL118522.1, AL118558.3, AL121583.1, AL121612.1, AL121672.3,
AL121761.1, AL121890.4, AL121892.1, AL121906.1, AL121929.2, AL121944.1, AL121985.1, AL121988.1, AL122023.1, AL122035.2, AL132655.2, AL132711.1, AL132712.1, AL132796.2, AL132857.1, AL133215.1, AL133232.1, AL133240.1, AL133268.3, AL133320.2, AL133343.1, AL133346.1, AL133396.2, AL133481.1, AL133520.1,
AL133551.1, AL135902.2, AL135905.1, AL136131.3, AL136141.1, AL136164.4, AL136172.1, AL136295.2, AL136301.1, AL136309.4, AL136359.1, AL136376.1, AL136501.1, AL136982.7, AL137003.2, AL137009.1, AL137060.3, AL137224.1, AL137798.1, AL137802.2, AL137856.1, AL138762.1, AL138831.1, AL138831.2, AL138895.1,
AL138966.2, AL138995.1, AL139035.1, AL139099.4, AL139120.1, AL139246.5, AL139286.2, AL139288.1, AL139383.1, AL139384.2, AL139412.1, AL139424.1, AL139807.1, AL139824.1, AL157387.1, AL157400.1, AL157400.5, AL157413.1, AL157813.1, AL157888.1, AL158147.1, AL158151.3, AL158152.2, AL158211.3, AL158835.2,
AL160291.1, AL160313.1, AL160408.2, AL160408.3, AL161668.1, AL161729.1, AL161729.2, AL161756.1, AL161772.1, AL161785.2, AL161785.3, AL161937.1, AL161938.1, AL162171.1, AL162231.2, AL162258.2, AL162311.3, AL162391.1, AL162412.1, AL162591.2, AL162595.2, AL162713.1, AL162726.1, AL163953.1, AL352984.1,
AL353052.2, AL353614.1, AL353622.2, AL353651.1, AL353708.1, AL353708.3, AL353732.1, AL353771.1, AL353801.3, AL353803.2, AL353803.4, AL354707.1, AL354813.1, AL354836.1, AL354892.1, AL354919.1, AL354919.2, AL354977.2, AL355001.2, AL355075.3, AL355075.4, AL355297.2, AL355482.1, AL355870.1, AL355994.3,
AL356019.1, AL356414.1, AL356441.1, AL356488.2, AL356580.1, AL356652.1, AL356859.1, AL357033.3, AL357054.4, AL357078.1, AL357127.1, AL357314.1, AL357552.2, AL357673.2, AL357793.1, AL358472.4, AL358473.1, AL358613.2, AL358781.1, AL358790.1, AL358933.1, AL359182.1, AL359317.1, AL359397.1, AL359636.1,
AL359643.2, AL359710.1, AL359711.2, AL359878.1, AL359915.1, AL360012.1, AL360182.2, AL360268.1, AL360270.3, AL365295.1, AL365356.4, AL365436.2, AL390066.1, AL390719.2, AL390816.2, AL390860.1, AL391069.3, AL391421.1, AL392046.1, AL392172.1, AL442071.1, AL442128.2, AL445237.1, AL445248.1, AL445288.1,
AL445309.1, AL445490.1, AL445645.1, AL445685.1, AL449266.1, AL449423.1, AL450344.3, AL450992.1, AL451042.1, AL451069.2, AL451085.1, AL512274.1, AL512288.1, AL512380.1, AL512444.1, AL512604.3, AL512625.2, AL513211.1, AL513314.1, AL513320.1, AL583722.1, AL583722.2, AL589843.1, AL590133.1, AL590705.1,
AL590714.1, AL590787.1, AL590867.1, AL591222.1, AL592071.1, AL592295.4, AL592424.1, AL592464.2, AL592494.2, AL596087.3, AL596094.1, AL596244.1, AL606537.1, AL606970.1, AL606970.2, AL627171.1, AL627230.4, AL645465.1, AL645608.1, AL645608.2, AL645608.8, AL645924.1, AL645939.4, AL645941.1, AL662791.1,
AL662844.4, AL663074.1, AL691403.2, AL691432.2, AL691482.3, AL731571.1, AL731577.2, AL731684.1, AL732314.6, AL844908.1, AL928921.1, ALAD, ALAS1, ALAS2, ALCAM, ALDH16A1, ALDH18A1, ALDH1A2, ALDH1A3, ALDH1B1, ALDH1L1, ALDH1L1-AS2, ALDH2, ALDH3A1, ALDH3A2,
ALDH3B1, ALDH3B2, ALDH4A1, ALDH5A1, ALDH6A1, ALDH7A1, ALDH8A1, ALDH9A1, ALDOA, ALDOC, ALG1, ALG10, ALG10B, ALG11, ALG12, ALG13, ALG14, ALG1L10P, ALG1L5P, ALG1L9P, ALG2, ALG3, ALG5, ALG6, ALG8,
ALG9, ALK, ALKAL1, ALKAL2, ALKBH1, ALKBH2, ALKBH3, ALKBH3-AS1, ALKBH4, ALKBH5, ALKBH6, ALKBH7, ALKBH8, ALMS1, ALMS1P1, ALOX12, ALOX12B, ALOX15, ALOX5, ALOXE3, ALPK1, ALPK2, ALPK3, ALPL, ALS2,
ALX3, ALYREF, AMACR, AMBP, AMBRA1, AMD1, AMDHD1, AMDHD2, AMER1, AMER3, AMFR, AMHR2, AMIGO1, AMIGO2, AMIGO3, AMMECR1, AMMECR1L, AMN, AMN1, AMN1-AS1, AMOTL1, AMOTL2, AMPD2, AMPD3, AMPH,
AMT, AMZ1, AMZ2, AMZ2P1, ANAPC1, ANAPC10, ANAPC11, ANAPC13, ANAPC15, ANAPC16, ANAPC2, ANAPC4, ANAPC5, ANAPC7, ANG, ANGEL1, ANGEL2, ANGPTL2, ANGPTL4, ANGPTL6, ANGPTL8, ANK1, ANK2, ANK3, ANKAR,
ANKDD1A, ANKEF1, ANKFY1, ANKHD1, ANKHD1-DT, ANKHD1-EIF4EBP3, ANKIB1, ANKLE1, ANKLE2, ANKMY1, ANKMY2, ANKRA2, ANKRD1, ANKRD10, ANKRD11, ANKRD11-AS2, ANKRD11-AS3, ANKRD12, ANKRD13A, ANKRD13B, ANKRD13C, ANKRD13D, ANKRD16, ANKRD17, ANKRD17-DT,
ANKRD18B, ANKRD19P, ANKRD2, ANKRD20A3P, ANKRD20A5P, ANKRD22, ANKRD23, ANKRD24, ANKRD26, ANKRD27, ANKRD28, ANKRD29, ANKRD31, ANKRD33B, ANKRD33BP1, ANKRD34A, ANKRD34C-AS1, ANKRD35, ANKRD36, ANKRD36BP2, ANKRD36C, ANKRD37, ANKRD39, ANKRD40, ANKRD40CL,
ANKRD42, ANKRD42-DT, ANKRD44, ANKRD46, ANKRD49, ANKRD50, ANKRD52, ANKRD53, ANKRD54, ANKRD55, ANKRD55-AS1, ANKRD6, ANKRD63, ANKRD65, ANKRD7, ANKRD9, ANKS1A, ANKS1B, ANKS3, ANKS6, ANKZF1, ANLN, ANO1, ANO10, ANO3,
ANO6, ANO7, ANO8, ANO9, ANP32A, ANP32B, ANP32E, ANPEP, ANTKMT, ANTXR1, ANTXR2, ANXA11, ANXA2, ANXA2R, ANXA2R-AS1, ANXA4, ANXA5, ANXA6, ANXA7, ANXA9, AOPEP, AOX1, AP000146.1, AP000282.1, AP000347.2,
AP000350.5, AP000355.1, AP000547.3, AP000640.1, AP000692.2, AP000757.2, AP000769.2, AP000781.1, AP000821.1, AP000879.2, AP000892.1, AP000894.4, AP000936.1, AP001062.2, AP001107.3, AP001107.5, AP001160.2, AP001160.3, AP001267.1, AP001267.2, AP001267.4, AP001269.4, AP001363.1, AP001412.1, AP001432.1,
AP001437.1, AP001453.1, AP001469.1, AP001469.3, AP001596.1, AP001619.1, AP001626.1, AP001972.4, AP002340.1, AP002433.1, AP002478.2, AP002761.4, AP002815.1, AP003031.1, AP003064.1, AP003068.1, AP003068.3, AP003071.1, AP003117.2, AP003119.1, AP003119.3, AP003123.1, AP003174.1, AP003306.2, AP003392.4,
AP003396.3, AP003419.2, AP003419.3, AP003500.1, AP003555.1, AP003559.1, AP003717.1, AP004609.3, AP005137.2, AP005264.1, AP005264.4, AP005273.1, AP005329.3, AP005482.2, AP006287.2, AP006295.1, AP006621.1, AP006623.1, AP1AR, AP1B1, AP1G1, AP1G2, AP1M1, AP1S1, AP1S2,
AP1S3, AP2A1, AP2A2, AP2B1, AP2M1, AP2S1, AP3B1, AP3B2, AP3D1, AP3M1, AP3M2, AP3S1, AP3S2, AP4B1, AP4E1, AP4M1, AP4S1, AP5B1, AP5M1, AP5S1, AP5Z1, APAF1, APBA1, APBA2, APBA3,
APBB1, APBB1IP, APBB2, APBB3, APC, APC2, APCDD1L, APCDD1L-DT, APEH, APEX1, APEX2, APH1A, APH1B, API5, APIP, APLF, APLN, APLNR, APLP1, APLP2, APMAP, APOA2, APOA5, APOB, APOBEC3A,
APOBEC3B, APOBEC3C, APOBEC3D, APOBEC3F, APOBEC3G, APOBR, APOC1, APOC3, APOE, APOL1, APOL2, APOL3, APOL4, APOL6, APOLD1, APOLTP, APOM, APOO, APOOL, APP, APP-DT, APPBP2, APPL1, APPL2, APRT,
APTR, APTX, AQP1, AQP10, AQP11, AQP12B, AQP3, AQP5, AQP6, AQP7, AQP8, AQR, ARAF, ARAP1, ARAP2, ARB2A, ARC, AREG, AREL1, ARF1, ARF3, ARF4, ARF5, ARF6, ARFGAP1,
ARFGAP2, ARFGAP3, ARFGEF1, ARFGEF1-DT, ARFGEF2, ARFGEF3, ARFIP1, ARFIP2, ARFRP1, ARG2, ARGLU1, ARHGAP1, ARHGAP10, ARHGAP11A, ARHGAP11B-DT, ARHGAP12, ARHGAP15, ARHGAP17, ARHGAP18, ARHGAP19, ARHGAP19-SLIT1, ARHGAP21, ARHGAP22, ARHGAP23, ARHGAP24,
ARHGAP26, ARHGAP27, ARHGAP28, ARHGAP29-AS1, ARHGAP30, ARHGAP31, ARHGAP31-AS1, ARHGAP32, ARHGAP33, ARHGAP4, ARHGAP40, ARHGAP42-AS1, ARHGAP44, ARHGAP45, ARHGAP5, ARHGAP6, ARHGAP8, ARHGAP9, ARHGDIA, ARHGDIB, ARHGEF1, ARHGEF10, ARHGEF11, ARHGEF12, ARHGEF16,
ARHGEF17, ARHGEF18, ARHGEF19, ARHGEF2, ARHGEF2-AS1, ARHGEF2-AS2, ARHGEF25, ARHGEF26, ARHGEF26-AS1, ARHGEF28, ARHGEF3, ARHGEF3-AS1, ARHGEF33, ARHGEF37, ARHGEF39, ARHGEF4, ARHGEF6, ARHGEF7, ARHGEF9, ARID1A, ARID1B, ARID2, ARID3A, ARID3B, ARID3C,
ARID4A, ARID4B, ARID5A, ARIH1, ARIH2, ARIH2OS, ARK2C, ARK2N, ARL1, ARL10, ARL13B, ARL14EP, ARL15, ARL16, ARL17A, ARL2, ARL2-SNX15, ARL2BP, ARL3, ARL4A, ARL4D, ARL5A, ARL5B, ARL6, ARL6IP1,
ARL6IP4, ARL6IP5, ARL6IP6, ARL8A, ARL8B, ARLN, ARMC1, ARMC10, ARMC12, ARMC2, ARMC3, ARMC5, ARMC6, ARMC7, ARMC8, ARMC9, ARMCX1, ARMCX2, ARMCX3, ARMCX4, ARMCX5, ARMCX5-GPRASP2, ARMCX6, ARMH1, ARMH3,
ARMH4, ARNT, ARPC1A, ARPC1B, ARPC2, ARPC3, ARPC4, ARPC4-TTLL3, ARPC5, ARPC5L, ARPP19, ARPP21, ARRB1, ARRB2, ARRDC1, ARRDC1-AS1, ARRDC2, ARRDC3, ARRDC3-AS1, ARRDC4, ARSA, ARSB, ARSG, ARSK, ART1,
ART4, ART5, ARTN, ARV1, ARVCF, ARX, ASAH1, ASAH2B, ASAP1, ASAP2, ASAP3, ASB1, ASB13, ASB16-AS1, ASB2, ASB5, ASB6, ASB7, ASB8, ASCC1, ASCC2, ASCC3, ASCL5, ASF1A, ASF1B,
ASGR1, ASH1L, ASH2L, ASIC1, ASIC3, ASIC4, ASL, ASNS, ASNSD1, ASPDH, ASPG, ASPH, ASPHD1, ASPHD2, ASPM, ASPNAT, ASPSCR1, ASRGL1, ASS1, ASTE1, ASTILCS, ASTL, ASTN2, ASXL1, ASXL2,
ATAD1, ATAD2, ATAD2B, ATAD3A, ATAD3B, ATAD5, ATAT1, ATE1, ATF1, ATF2, ATF3, ATF4, ATF5, ATF6, ATF6-DT, ATF6B, ATF7, ATF7-NPFF, ATF7IP, ATF7IP2, ATG10, ATG101, ATG12, ATG13, ATG14,
ATG16L1, ATG16L2, ATG2A, ATG3, ATG4A, ATG4B, ATG4C, ATG4D, ATG5, ATG7, ATG9A, ATG9B, ATIC, ATL1, ATL2, ATL3, ATM, ATMIN, ATN1, ATOH1, ATOH8, ATOSA, ATOSB, ATOX1, ATP10D,
ATP11A, ATP11A-AS1, ATP11B, ATP11C, ATP13A1, ATP13A2, ATP13A3, ATP13A4, ATP1A1, ATP1A1-AS1, ATP1A3, ATP1B1, ATP1B2, ATP1B3, ATP23, ATP2A1, ATP2A1-AS1, ATP2A2, ATP2A3, ATP2B1, ATP2B1-AS1, ATP2B4, ATP2C1, ATP2C2, ATP4A,
ATP5F1A, ATP5F1B, ATP5F1C, ATP5F1D, ATP5F1E, ATP5IF1, ATP5MC1, ATP5MC2, ATP5MC3, ATP5ME, ATP5MF, ATP5MF-PTCD1, ATP5MFP1, ATP5MG, ATP5MJ, ATP5MK, ATP5PB, ATP5PD, ATP5PDP1, ATP5PF, ATP5PO, ATP6AP1, ATP6AP1-DT, ATP6AP2, ATP6V0A1,
ATP6V0A2, ATP6V0B, ATP6V0C, ATP6V0CP3, ATP6V0D1, ATP6V0D1-DT, ATP6V0E1, ATP6V0E2, ATP6V0E2-AS1, ATP6V1A, ATP6V1B1, ATP6V1B1-AS1, ATP6V1B2, ATP6V1C1, ATP6V1D, ATP6V1E1, ATP6V1E2, ATP6V1F, ATP6V1G1, ATP6V1G2, ATP6V1G2-DDX39B, ATP6V1H, ATP7A, ATP7B, ATP8A1,
ATP8A2, ATP8B1, ATP8B1-AS1, ATP8B2, ATP8B3, ATP8B4, ATP8B5P, ATP9B, ATPAF1, ATPAF2, ATPSCKMT, ATR, ATRAID, ATRN, ATRNL1, ATRX, ATXN1, ATXN10, ATXN1L, ATXN2, ATXN2L, ATXN3, ATXN7, ATXN7L1, ATXN7L2,
ATXN7L3, ATXN7L3B, AUH, AUNIP, AUP1, AURKA, AURKAIP1, AURKB, AUTS2, AVEN, AVL9, AVPI1, AVPR1B, AVPR1B-DT, AVPR2, AWAT2, AXDND1, AXIN1, AXIN2, AXL, AZGP1, AZGP1P1, AZGP1P2, AZI2, AZIN1,
AZIN2, B2M, B3GALNT1, B3GALNT2, B3GALT2, B3GALT4, B3GALT6, B3GALT9, B3GAT3, B3GLCT, B3GNT2, B3GNT3, B3GNT4, B3GNT5, B3GNT8, B3GNT9, B4GALNT1, B4GALNT3, B4GALNT4, B4GALT1, B4GALT2, B4GALT3, B4GALT4, B4GALT5, B4GALT6,
B4GALT7, B4GAT1, B4GAT1-DT, B9D1, B9D2, BABAM1, BABAM2, BACC1, BACE1, BACE2, BACH2, BAD, BAG1, BAG2, BAG3, BAG4, BAG5, BAG6, BAHCC1, BAHD1, BAIAP2, BAIAP2-DT, BAIAP2L1, BAIAP2L2, BAIAP3,
BAK1, BAMBI, BANCR, BANF1, BANK1, BANP, BAP1, BARD1, BARHL1, BARX1, BARX1-DT, BASP1, BATF, BATF2, BATF3, BAX, BAZ1A, BAZ1A-AS1, BAZ1B, BAZ2A, BAZ2B, BBC3, BBIP1, BBLN, BBOF1,
BBS1, BBS10, BBS12, BBS2, BBS4, BBS5, BBS7, BBS7-DT, BBS9, BBX, BCAM, BCAN, BCAN-AS2, BCAP29, BCAP31, BCAR1, BCAR3, BCAS2, BCAS3, BCAS4, BCAT1, BCAT2, BCCIP, BCDIN3D, BCDIN3D-AS1,
BCKDHA, BCKDHB, BCKDK, BCL10, BCL11A, BCL11B, BCL2, BCL2L1, BCL2L10, BCL2L11, BCL2L12, BCL2L13, BCL2L2, BCL2L2-PABPN1, BCL3, BCL6, BCL6B, BCL7B, BCL7C, BCL9, BCL9L, BCLAF1, BCOR, BCORL1, BCR,
BCRP2, BCRP7, BCRP8, BCS1L, BCYRN1, BDH1, BDH2, BDKRB1, BDNF, BDNF-AS, BDP1, BEAN1, BEAN1-AS1, BECN1, BEGAIN, BEND3, BEND3P2, BEND5, BEND6, BEND7, BEST1, BEST3, BET1, BET1L, BEX1,
BEX2, BEX3, BEX4, BFAR, BFSP1, BFSP2, BFSP2-AS1, BGLAP, BHLHA15, BHLHE40, BHLHE40-AS1, BHLHE41, BICC1, BICD1, BICD2, BICDL1, BICDL2, BICRA, BICRA-AS2, BICRAL, BID, BIK, BIN1, BIN2, BIN3,
BIRC2, BIRC3, BIRC5, BIRC6, BIRC7, BISPR, BIVM, BKGD, BLCAP, BLM, BLMH, BLNK, BLOC1S1, BLOC1S2, BLOC1S3, BLOC1S4, BLOC1S5, BLOC1S5-TXNDC5, BLOC1S6, BLTP1, BLTP2, BLTP3A, BLTP3B, BLTP3B-DT, BLVRA,
BLVRB, BLZF1, BMAL1, BMAL2, BMERB1, BMF, BMI1, BMP1, BMP2, BMP2K, BMP2K-DT, BMP4, BMP6, BMP7, BMP8A, BMP8B, BMPR1A, BMPR1B, BMPR2, BMS1, BMS1P4, BMS1P4-AGAP5, BNC2, BNIP1, BNIP2,
BNIP3, BNIP3L, BOD1, BOD1L1, BOLA1, BOLA3, BOLA3-DT, BOLL, BOP1, BORA, BORCS5, BORCS7, BORCS8, BPGM, BPHL, BPI, BPIFB1, BPIFB2, BPNT1, BPNT2, BPTF, BRAF, BRAP, BRAT1, BRCA1,
BRCA2, BRCC3, BRD1, BRD10, BRD2, BRD3, BRD3OS, BRD4, BRD7, BRD8, BRD9, BRD9P1, BRDT, BRF1, BRF2, BRI3, BRIP1, BRIX1, BRK1, BRME1, BRMS1, BRMS1L, BROX, BRPF1, BRPF3,
BRSK1, BRSK2, BRWD1, BRWD3, BSCL2, BSDC1, BSG, BSN, BSN-DT, BST1, BST2, BSX, BTAF1, BTBD1, BTBD10, BTBD16, BTBD19, BTBD2, BTBD3, BTBD6, BTBD7, BTBD9, BTC, BTD, BTF3,
BTF3L4, BTF3P14, BTG1, BTG2, BTG2-DT, BTG3, BTK, BTLA, BTN2A2, BTN3A2, BTNL12P, BTNL9, BTRC, BUB1, BUB1B, BUB3, BUD13, BUD13-DT, BUD23, BUD31, BX284668.6, BX323046.1, BYSL, BZW1, BZW1-AS1,
BZW2, C10orf143, C10orf53, C10orf55, C10orf88, C10orf88B, C10orf90, C10orf95-AS1, C11orf21, C11orf24, C11orf52, C11orf58, C11orf65, C11orf68, C11orf71, C11orf86, C11orf91, C11orf96, C11orf98, C12orf43, C12orf57, C12orf60, C12orf75, C12orf76, C14orf119,
C14orf132, C14orf39, C14orf93, C15orf40, C15orf61, C15orf62, C16orf46, C16orf54, C16orf86, C16orf95, C16orf95-DT, C16orf96, C17orf100, C17orf107, C17orf113, C17orf114, C17orf58, C17orf67, C17orf75, C18orf32, C18orf54, C19orf12, C19orf25, C19orf33, C19orf38
